Organism: Mus musculus
Source: miEAA, miRWalk GO mature

microRNAs (17):
- mmu-let-7b-5p
- mmu-miR-122-5p
- mmu-miR-124-3p
- mmu-miR-142a-3p
- mmu-miR-145a-5p
- mmu-miR-15a-5p
- mmu-miR-17-5p
- mmu-miR-19b-3p
- mmu-miR-218-5p
- mmu-miR-223-3p
- mmu-miR-301b-3p
- mmu-miR-30e-5p
- mmu-miR-340-5p
- mmu-miR-34b-5p
- mmu-miR-362-5p
- mmu-miR-375-3p
- mmu-miR-495-3p

microRNA set: GO0031018 endocrine pancreas development
